Organism: Gallus gallus
Source: Gene Ontology annotations
Aspect: biological process
Evidence codes: IBA biological aspect of ancestor; IEA electronic annotation; ISS sequence or structural similarity

Genes annotated directly (4):
- SURF4 (surfeit 4): involved in, IEA
- TBC1D20 (TBC1 domain family member 20): involved in, IEA
- SEC31B (SEC31 homolog B, COPII coat complex component): involved in, IBA
- SEC23B (Sec23 homolog B, coat complex II component): involved in, ISS; IBA

Genes annotated directly: involved in, IBA; IEA (6):
- SEC24B (SEC24 homolog B, COPII coat complex component)
- SEC24C (SEC24 homolog C, COPII coat complex component)
- SEC23A (Sec23 homolog A, coat complex II component)
- SEC31A (SEC31 homolog A, COPII coat complex component)
- SEC24D (SEC24 homolog D, COPII coat complex component)
- SEC24A (SEC24 homolog A, COPII coat complex component)

GO term: COPII-coated vesicle cargo loading
The formation of a macromolecular complex between the COPII coat proteins and proteins and/or lipoproteins that are going to be transported by the COPII vesicle to the Golgi.
Identifier: GO:0090110
Synonyms: cargo loading into COPII vesicle; cargo loading into COPII-coated vesicle; cargo selection into COPII-coated vesicle
Parent terms: is a vesicle cargo loading; is a intracellular transport; part of COPII-coated vesicle budding
